# oxidoreductase activity, acting on the aldehyde or oxo group of donors, NAD or NADP as acceptor

Organism: Mus musculus
Source: Gene Ontology annotations
Aspect: molecular function
Evidence codes: IDA direct assay; IEA electronic annotation

Catalysis of an oxidation-reduction (redox) reaction in which an aldehyde or ketone (oxo) group acts as a hydrogen or electron donor and reduces NAD or NADP.

Genes annotated directly (2):
- Aldh3a1 (aldehyde dehydrogenase family 3, subfamily A1): enables, IDA PMID:10376761
- Aldh9a1 (aldehyde dehydrogenase 9, subfamily A1): enables, IDA PMID:10702312

Genes annotated directly: enables, IEA (6):
Gapdhrt Gapdhs Gapdh Htatip2 Gapdhrt2 Aldh18a1

Further genes annotated to more specific terms (39):
- Adh4 (alcohol dehydrogenase 4 (class II), pi polypeptide)
- Adh5 (alcohol dehydrogenase 5 (class III), chi polypeptide)
- Akr1b1 (aldo-keto reductase family 1 member B)
- Akr1b10 (aldo-keto reductase family 1, member B10)
- Akr1b7 (aldo-keto reductase family 1, member B7)
- Akr1b8 (aldo-keto reductase family 1, member B8)
- Akr1c12 (aldo-keto reductase family 1, member C12)
- Akr1c13 (aldo-keto reductase family 1, member C13)
- Akr1c14 (aldo-keto reductase family 1, member C14)
- Akr1c18 (aldo-keto reductase family 1, member C18)
- Akr1c19 (aldo-keto reductase family 1, member C19)
- Akr1c20 (aldo-keto reductase family 1, member C20)
- Akr1c21 (aldo-keto reductase family 1, member C21)
- Akr1c6 (aldo-keto reductase family 1, member C6)
- Akr1cl (aldo-keto reductase family 1, member C-like)
- Aldh16a1 (aldehyde dehydrogenase 16 family, member A1)
- Aldh1a1 (aldehyde dehydrogenase family 1, subfamily A1)
- Aldh1a2 (aldehyde dehydrogenase family 1, subfamily A2)
- Aldh1a3 (aldehyde dehydrogenase family 1, subfamily A3)
- Aldh1a7 (aldehyde dehydrogenase family 1, subfamily A7)
- Aldh1b1 (aldehyde dehydrogenase 1 family, member B1)
- Aldh1l1 (aldehyde dehydrogenase 1 family, member L1)
- Aldh1l2 (aldehyde dehydrogenase 1 family, member L2)
- Aldh2 (aldehyde dehydrogenase 2, mitochondrial)
- Aldh3a2 (aldehyde dehydrogenase family 3, subfamily A2)
- Aldh3b1 (aldehyde dehydrogenase 3 family, member B1)
- Aldh3b2 (aldehyde dehydrogenase 3 family, member B2)
- Aldh3b3 (aldehyde dehydrogenase 3 family, member B3)
- Aldh4a1 (aldehyde dehydrogenase 4 family, member A1)
- Aldh5a1 (aldhehyde dehydrogenase family 5, subfamily A1)
- Aldh6a1 (aldehyde dehydrogenase family 6, subfamily A1)
- Aldh7a1 (aldehyde dehydrogenase family 7, member A1)
- Aldh8a1 (aldehyde dehydrogenase 8 family, member A1)
- Dhrs4 (dehydrogenase/reductase 4)
- Far1 (fatty acyl CoA reductase 1)
- Far2 (fatty acyl CoA reductase 2)
- Hsd17b13 (hydroxysteroid (17-beta) dehydrogenase 13)
- Rdh11 (retinol dehydrogenase 11)
- Suclg2 (succinate-Coenzyme A ligase, GDP-forming, beta subunit)

Identifier: GO:0016620
Parent terms: is a oxidoreductase activity, acting on the aldehyde or oxo group of donors
Child terms with annotated genes: 3-chloroallyl aldehyde dehydrogenase activity (5); aldehyde dehydrogenase [NAD(P)+] activity (38); glutamate-5-semialdehyde dehydrogenase (NADP+) activity (1); methylmalonate-semialdehyde dehydrogenase (acylating, NAD+) activity (1); succinate-semialdehyde dehydrogenase [NAD(P)+] activity (3); delta1-pyrroline-5-carboxylate synthetase (NADP+) activity (1); glyceraldehyde-3-phosphate dehydrogenase (phosphorylating, [NAD(P)+] ) activity (4); alcohol-forming very long-chain fatty acyl-CoA reductase (NADP+) activity (2); alcohol-forming long-chain fatty acyl-CoA reductase (NADP+) activity (2)
